Organism: Homo sapiens
Source: Enrichr library lncHUB lncRNA Co-Expression
Set type: genes whose expression correlates most with the named gene across public RNA-seq samples
Resource: https://amp.pharm.mssm.edu/lnchub/

Genes (100):
ACP5, ACSBG2, ACTL7A, ACTL7B, ACTL9, ACTRT2, ADAM30, ANKRD7, BGLAP, BOD1L2, BPIFA3, C10orf53, C10orf62, C16orf78, C16orf82, C1orf185, C20orf173, CAPZA3, CATSPER4, CCDC42, CCDC70, CCT8L2, CETN1, CHRNB3, CIMIP4,
CMTM2, CYLC2, DEFB121, DUSP21, FAM24A, FAM47B, FSCB, GARIN3, GK2, H1-7, HMGB4, IQCF2, IQCF3, IRGC, KIF2B, KRTAP27-1, LELP1, MGAT4D, ODF1, OR10G3, OR1A2, OR1K1, OR2M7, OR2T27, OR2T3,
OR2T34, OR4A47, OR4C13, OR4C3, OR4D11, OR4D9, OR4K5, OR4X2, OR51V1, OR52B2, OR6S1, OR6Y1, OR8H2, OR9Q2, P3R3URF, PANX3, PAPOLB, PDHA2, PGK2, PHF7, POM121L12, PPP3R2, PRKACG, PRM1, PRM2,
PRM3, PRR30, SCP2D1, SLC19A4P, SLC36A3, SPACA7, SPATA19, SPATA3, SPEM1, SPEM2, SPPL2C, SSMEM1, SUN5, TEX38, TEX44, TEX51, TMCO5A, TNP2, TPD52L3, TSSK1B, UBQLN3, ZCCHC13, ZIM3, ZNRF4, ZPBP

Set: LINC02191
